Gene list: FUZ
Species: Homo sapiens
Database: Harmonizome dataset Pathway Commons Protein-Protein Interactions
Description: fuzzy planar cell polarity protein. This gene encodes a planar cell polarity protein that is involved in ciliogenesis and directional cell movement. Knockout studies in mice exhibit neural tube defects and defective cilia, and mutations in this gene are associated with neural tube defects in humans. Alternatively spliced transcript variants have been found for this gene. [provided by RefSeq, Jul 2012] (NCBI Entrez Gene Database, 80199)
Link: http://www.ncbi.nlm.nih.gov/gene/80199
Set type: interacting protein
Association: protein-protein associations from low-throughput or high-throughput protein-protein interaction data
Measurement: association by data aggregation

Genes (7):
CPLANE2, GLI2, SUFU, BAG3, GLI3, GLI1, HNF4A
